gga-miR-130b-3p
Gallus gallus, miRDB v6.0

Method: targets predicted by MirTarget, scored from 50 to 100; a score above 80 is most likely real

Predicted targets, score 80 to 90 (183):
UBR2, RFXAP, FAM174B, HHLA2, SFT2D2, HBP1, ARID4B, MIDEAS, HDHD5L, RPS6KA5, KMT5B, DCP2, PURG, STON2, CREB5, TBXAS1, GPD1L, EOGT, MTUS1, TENM1, SBNO1, LMF1, DLG5, CD2AP, LOC769510,
CLCN3, RXFP1, UBE2D2, ACBD3, THSD7A, RNPEPL1, HDAC7, UHRF2, SLC15A4, CNOT7, LOC428824, GPR27, VEGFRKDRL, DLC1, CCDC6, TLN2, SCNN1D, RASSF3, GRIN2A, RTN1, TRIM2, PHF3, ADAM12, FRZB, NABP1,
BDP1, GPR12, NFASC, SCML4, RAB12, NAT8L, PXK, RASEF, TAF5L, HHIP, VPS37A, PRDM16, ZBTB20, ARHGAP1, PLCH2, UHRF1BP1L, TNPO1, KLHL17, ZMAT3, KLF13, NCKAP5, FUT9, SEPTIN6, ATRN, GALNT12,
MCTP1, SNPH, AADACL4B, CACUL1, HOXA1, EAF2, SELENOO, MYT1, L3MBTL3, HS3ST5, TUBB2A, HDAC11, SMOC1, FBXO28, HIVEP2, CLIC2, TFCP2L1, ASXL2, SNAP47, NRCAM, FZD6, SIX5, CHMP2A, ZBTB7C, CNTNAP4,
MAP3K9, FOXO1, VPS37B, HMBS, KIF13A, XKR6, ZNF839, TESK2, MYO9B, AR, DYNC1LI2, ELK3, EXT2, HOOK3, FAM234B, NOX4, GPAM, NAV2, UBXN2B, TGFBRAP1, PCGF5, PHF20, LRRC57, LOC101752260, EHD4,
MB21D2, SH3BP5, DAAM1, ZFYVE26, SALL3, ZNF804B, RELCH, AFF1, PDPR, HSPA12A, STAM, WDR47, WBP2NL, PGM2L1, SNX27, CMPK1, SLC30A10, RUFY2, NPY5R, NPTN, ERBIN, AKIRIN2, PCGF6, CNOT6, ZNF367,
PHF12, RBBP8, ANKIB1, IGSF3, NAA50, APCDD1, PRR14L, RASGRF2, DGKE, STC1, AGO4, PPIF, SCAPER, PPIL4, OSBPL10, RAB22A, RAB14, ULK1, GMFB, PSMA3, SYT14, TNRC6C, RALBP1, DAB2, XYLT1,
KLHL11, GAS7, STIL, HS3ST4, SLC1A2, PHF14, SLC47A1, SLC15A1

Predicted targets, score 90 to 100 (164):
SLAIN1 ATVR1 APPL1 RFX7 HCFC2 LONRF3 BTG1 CLOCK USP33 ZBTB18 TGFBR1 ZFYVE9 ERP44 SMARCD2 SNX2 CSMD1 ABRAXAS2 LRIG1 DDX6 CCNY UVRAG USP6 SOCS5 NOM1 SOS2
SYT11 ARHGAP12 PDP1 RNF216 DLL1 SRPK2 UBE2D1 SMURF2 SLMAP MFSD6 CCDC126 CHST1 SYBU MAML1 LMTK2 RNF38 TMEM168 DNAJB6 NT5C1A RNF26 DENND10 GRTP1 SPOCK1 NBEAL1 CPEB3
LDLRAD4 PPARG COBLL1 PODXL2 RPS6KA2 MBNL3 GAREM1 ACAA1 ENTPD2L RGL1 PIK3R3 VIPR1 FOXRED2 SKIDA1 EPC2 DDHD2 NOL4 GPR137C RASGEF1C TBL1XR1 RRAGD ITGA4 SLC6A6 LOC421792 SLC25A24
CLCN5 MEMO1 SH3GLB2 ULK2 PAN3 IRF1 SCUBE3 TLCD3A NRK MFAP3L PIK3CB CADM2 DNAL1 ZEB2 ATL1 RAB33B ST18 RUNX3 BMPR2 DNM3 CPA6 ARAP2 RASSF2 ITPR1 MAT2B
PM20D1 STK17B SLC44A1 CEP55 PTPRG SBF2 MET KCNS2 G3BP2 MBNL1 MCF2 TMEM170B TTYH3 KATNBL1 ADAMTS20 UBXN2A CPAMD8 ANO5 CPEB1 ZFP91 INSIG1 KBTBD8 LNPEP MYBL1 CEP170
CHIC1 UBL3 WDFY3 HOXB1 DGKQ RBM25 ZHX3 SH3D19 C1orf53 TBX22 PHAF1 LPIN2 WDR20 EPS15 ABHD3 FBXO48 LRP8 SMOC2 TBC1D8 SAR1B ATE1 CDKL5 TSHZ1 ACSL1 LRCH2
PDCD1LG2 BMT2 PRKAA2 LCLAT1 JADE2 HPRT1 VGLL4 LONRF1 ATG16L2 EGLN3 KLF7 MDM4 ATP12A AGO1

Transcript models since retired from RefSeq, score 80 or more (180):
XM_015290131, XM_015293097, XM_015293038, XM_015293026, XM_015293057, XM_015278755, XM_015296273, XM_015278249, XM_015288854, XM_015285289, XM_015285719, XM_015280040, XM_015284135, XM_015293033, XM_015282737, XM_015294532, XM_015273064, XM_015275613, XM_415120, XM_003642123, XM_015293018, XM_015287341, XM_015283977, XM_015283976, XM_004943633,
XM_015292933, XM_015282118, XM_015290132, XM_015293027, XM_015284132, XM_015276893, XM_015276889, XM_015284136, XM_015276908, XM_004949389, XM_004949394, XM_015293023, XM_015283973, XM_015288839, XM_015276910, XM_003641125, XM_015278532, XM_015295220, XM_015289935, XM_015278253, XM_015283967, XM_015278701, XM_015293037, XM_015298628, XM_004937931,
XM_015278254, XM_015289948, XM_015292931, XM_015278255, XM_015281142, XM_015277475, XM_015278245, XM_015293039, XM_015281230, XM_015284848, XM_015284849, XM_015278741, XM_015292024, XM_015281140, XM_015291427, XM_420549, XM_015296268, XM_015294493, XM_015293090, XM_015276888, XM_015290373, XM_015283972, XM_015284853, XM_015285386, XM_015292626,
XM_015297052, XM_015291367, XM_015284606, XM_015293025, XM_015287240, XM_015296438, XM_015293035, XM_004945538, XM_015278247, XM_015287238, XM_015283974, XM_004940455, XM_015278533, XM_015282608, XM_015278246, XM_015276909, XM_015276666, XM_015296276, XM_015293030, XM_015293028, XM_015283859, XM_015296441, XM_004935478, XM_015282931, XM_015283857,
XM_015293022, XM_015293258, XM_015299096, XM_015285272, XM_015282121, XM_015276892, XM_015282932, XM_015285164, XM_015289608, XM_015289358, XM_015280480, XM_015286890, XM_015290127, XM_015283970, XM_015293020, XM_015275614, XM_015302302, XM_015294779, XM_015278664, XM_015278248, XM_015283465, XM_015276890, XM_015289467, XM_015293036, XM_015293032,
XM_015284974, XM_015284851, XM_015295215, XM_015293034, XM_015283860, XM_414420, XM_015278744, XM_015284850, XM_015289564, XM_015289934, XM_015296440, XM_015296272, XM_015294536, XM_015285685, XM_015283854, XM_004935338, XM_015284975, XM_015276780, XM_422601, XM_015278762, XM_015297054, XM_015285288, XM_015282378, XM_015291426, XM_416334,
XM_015290134, XM_015284134, XM_004941098, XM_015278750, XM_015282122, XM_015284942, XM_015298004, XM_015286383, XM_015288398, XM_015276891, XM_004939091, XM_015286384, XM_015275131, XM_015297051, XM_015273066, XM_004936967, XM_004946741, XM_015287771, XM_015293019, XM_015283975, XM_015281320, XM_015290133, XM_004941591, XM_015297420, XM_015283971,
XM_015289356, XM_015284133, XM_015296442, XM_015284847, XM_015292936
